Organism: Homo sapiens
Source: Harmonizome dataset HuGE Navigator Gene-Phenotype Associations
Set type: phenotype
Association: gene-phenotype associations by automated GWAS curation
Measurement: genetic association by text-mining

Genes (10):
BRAF, TERT, CTNNB1, BRCA2, BRCA1, KIT, NRAS, MET, PIK3CA, KRAS

Set: Neoplasms, Unknown Primary
